Organism: Homo sapiens
Source: Alliance of Genome Resources disease annotations
Evidence codes: IAGP association of genotype and phenotype

Associated genes (1):
- TCAP (titin-cap): implicated, IAGP

Disease: hypertrophic cardiomyopathy 25
A familial hypertrophic cardiomyopathy that has material basis in heterozygous mutation in the TCAP gene on chromosome 17q12.
Identifier: DOID:0110328
Synonyms: cardiomyopathy familial hypertrophic 25; CMH25
Parent terms: is a familial hypertrophic cardiomyopathy; is a dilated cardiomyopathy
